Organism: Xenopus laevis
Source: Gene Ontology annotations
Aspect: molecular function
Evidence codes: IEA electronic annotation

Genes annotated directly: enables, IEA (32):
- anxa11.L (annexin A11 L homeolog)
- cpne8.S (copine VIII S homeolog)
- anxa2.S (annexin A2 S homeolog)
- anxa10.S (annexin A10 S homeolog)
- cpne2.S (copine II S homeolog)
- anxa4.S (annexin A4 S homeolog)
- anxa3.S (annexin A3 S homeolog)
- cpne3.S (copine III S homeolog)
- anxa13.S (annexin A13 S homeolog)
- anxa3.L (annexin A3 L homeolog)
- anxa6.L (annexin A6 L homeolog)
- cpne3.L (copine III L homeolog)
- anxa9.L (annexin A9 L homeolog)
- anxa2.L (annexin A2 L homeolog)
- syt7.L (synaptotagmin 7 L homeolog)
- cpne1.S (copine I S homeolog)
- anxa5.S (annexin A5 S homeolog)
- anxa1.2.L (annexin A1 gene 2 L homeolog)
- cpne1.L (copine I L homeolog)
- anxa1.2.S (annexin A1 gene 2 S homeolog)
- anxa4.L (annexin A4 L homeolog)
- cpne4.S (copine IV S homeolog)
- anxa13.L (annexin A13 L homeolog)
- anxa1.3.S (annexin A1 gene 3 S homeolog)
- anxa11.S (annexin A11 S homeolog)
- anxa6.S (annexin A6 S homeolog)
- cpne7.S (copine VII S homeolog)
- cpne8.L (copine VIII L homeolog)
- anxa7.L (annexin A7 L homeolog)
- anxa5.L (annexin A5 L homeolog)
- anxa1.S (annexin A1 gene 1 S homeolog)
- anxa1.L (annexin A1 gene 1 L homeolog)

GO term: calcium-dependent phospholipid binding
Binding to a phospholipid, a class of lipids containing phosphoric acid as a mono- or diester, in the presence of calcium.
Identifier: GO:0005544
Parent terms: is a phospholipid binding
